Organism: Drosophila melanogaster
Source: FlyBase phenotype annotations (phenotypic class, or the anatomical structure affected)

Genes whose perturbation gives this phenotype (6):
- tup (tailup): tup<isl-1> (somatic clone) PMID:17276922; tup<1> PMID:17276922
- nub (nubbin): nub<2> PMID:17220884
- drpr (draper): drpr<Δ5> (conditional) PMID:38643298
- CadN (Cadherin-N): CadN<M19> (somatic clone) PMID:15066265
- Chi (Chip): Chi<e5.5> PMID:17276922
- Drl-2 (Derailed 2): Drl-2<E124> PMID:19369566

Phenotype: antennal lobe glomerulus VM7
Ventro-medial glomerulus of the adult antennal lobe. It lies ventral to glomerulus DM2 and dorsal to VC5.
Identifier: FBbt:00003973
Synonyms: antennal glomerulus VM7
Parent terms: is a adult antennal lobe glomerulus
